Therapeutic Target Database, clinical trial target

Drugs by highest clinical status
Phase 1: AX-024 (modulator)

Function: Maintains low levels of EIF2S1 phosphorylation by promoting its dephosphorylation by PP1. Plays a role in the DNA damage response, not in the detection of the damage by ATM/ATR, but for efficient activation of downstream effectors, such as that of CHEK2. Plays a role in ELK1-dependent transcriptional activation in response to activated Ras signaling. Modulates the activation of EIF2AK2/PKR by dsRNA. May play a role in cell adhesion and migration through interaction with ephrin receptors. Adapter protein which associates with tyrosine-phosphorylated growth factor receptors, such as KDR and PDGFRB, or their cellular substrates.
Synonyms: SH2/SH3 adaptor protein NCKalpha; SH2/SH3 adaptor protein NCK-alpha; Nck1; Nck-1; NCK; Cytoplasmic protein NCK1
Gene: NCK1
Target: NCK adaptor protein 1 (NCK1)
